GO term: cellular response to amino acid starvation
Species: Schizosaccharomyces pombe
Database: Gene Ontology annotations
Description: Any process that results in a change in state or activity of a cell (in terms of movement, secretion, enzyme production, gene expression, etc.) as a result of deprivation of amino acids.
Identifier: GO:0034198
Parent terms: is a cellular response to starvation; is a response to amino acid starvation
Aspect: biological process
Evidence codes: IBA biological aspect of ancestor; IEA electronic annotation; ISO sequence orthology; ISS sequence or structural similarity

Genes annotated directly (4):
- yih1 (protein Yih1): involved in, ISS
- SPOM_SPAC25B8.09 (trans-aconitate 3-methyltransferase): involved in, ISO
- gcn2 (eIF2 alpha kinase Gcn2): involved in, ISS; IBA
- psr1 (NLI-interacting factor-like phosphatase Psr1): involved in, IEA

Genes annotated directly: involved in, IBA (6):
gcn1, gir2, npr2, npr3, sea3, seh1
